microRNA set: 1-phosphatidylinositol 4-kinase activity (GO:0004430)
Species: Homo sapiens
Database: miEAA, GO Annotations indirect mature

microRNAs (75):
hsa-miR-1224-3p, hsa-miR-124-3p, hsa-miR-1255b-2-3p, hsa-miR-1260a, hsa-miR-1260b, hsa-miR-128-3p, hsa-miR-1304-3p, hsa-miR-1307-3p, hsa-miR-1343-3p, hsa-miR-1470, hsa-miR-15a-5p, hsa-miR-15b-5p, hsa-miR-16-5p, hsa-miR-186-3p, hsa-miR-18a-3p, hsa-miR-18a-5p, hsa-miR-191-5p, hsa-miR-1913, hsa-miR-195-5p, hsa-miR-196a-3p, hsa-miR-203a-3p, hsa-miR-204-5p, hsa-miR-208a-5p, hsa-miR-208b-5p, hsa-miR-211-5p,
hsa-miR-218-5p, hsa-miR-23b-3p, hsa-miR-24-3p, hsa-miR-3122, hsa-miR-3124-3p, hsa-miR-3140-3p, hsa-miR-324-3p, hsa-miR-331-3p, hsa-miR-3714, hsa-miR-3910, hsa-miR-3913-5p, hsa-miR-3973, hsa-miR-424-5p, hsa-miR-4284, hsa-miR-4469, hsa-miR-450a-1-3p, hsa-miR-4524a-5p, hsa-miR-4524b-5p, hsa-miR-4540, hsa-miR-4638-5p, hsa-miR-4667-3p, hsa-miR-4772-3p, hsa-miR-4799-5p, hsa-miR-483-3p, hsa-miR-484,
hsa-miR-497-5p, hsa-miR-503-5p, hsa-miR-506-3p, hsa-miR-510-3p, hsa-miR-548l, hsa-miR-646, hsa-miR-6513-5p, hsa-miR-660-3p, hsa-miR-6741-3p, hsa-miR-6742-3p, hsa-miR-6783-3p, hsa-miR-6821-5p, hsa-miR-6832-3p, hsa-miR-6838-3p, hsa-miR-6838-5p, hsa-miR-6844, hsa-miR-6852-5p, hsa-miR-6865-3p, hsa-miR-6890-3p, hsa-miR-877-3p, hsa-miR-877-5p, hsa-miR-887-5p, hsa-miR-9-5p, hsa-miR-93-5p, hsa-miR-939-3p
